RS1 (Homo sapiens): relations recorded in MSigDB transcription factor motif sets

RS1 has its expression controlled by CEBPA; CEBPB; ESRRA; SF1.